# RBM39 (RNA binding motif protein 39) (part 2 of 6)

Organism: Homo sapiens
Source: GTRD 20.06
Method: at least one ChIP-seq meta-cluster of the factor in the promoter, -1000 to +100 bp from the transcription start site

Bound genes, continued:
CDC42BPA, CDC42BPB, CDC42BPG, CDC42EP1, CDC42EP2, CDC42EP3, CDC42EP5, CDC42SE1, CDC42SE2, CDC45, CDC50A, CDC5L, CDC6, CDC7, CDC73, CDCA2, CDCA3, CDCA4, CDCA5, CDCA7, CDCA8, CDCP1, CDH15, CDH2, CDH22,
CDH23, CDH24, CDH3-AS1, CDH5, CDHR1, CDHR2, CDHR3, CDHR5, CDIN1, CDIP1, CDIPT, CDIPTOSP, CDK1, CDK11A, CDK11B, CDK12, CDK13, CDK14, CDK16, CDK17, CDK18, CDK19, CDK2, CDK20, CDK2AP1,
CDK2AP2, CDK3, CDK4, CDK5, CDK5R1, CDK5R2, CDK5RAP1, CDK5RAP2, CDK5RAP3, CDK6, CDK6-AS1, CDK7, CDK9, CDKAL1, CDKL1, CDKL3, CDKN1A, CDKN1B, CDKN2A, CDKN2AIP, CDKN2B-AS1, CDKN2C, CDKN2D, CDKN3, CDNF,
CDON, CDR2, CDR2-DT, CDR2L, CDRT15P3, CDS2, CDT1, CDV3, CDYL, CDYL-AS1, CDYL2, CEACAM1, CEACAM16-AS1, CEACAM21, CEACAM7, CEBPA, CEBPA-DT, CEBPB-AS1, CEBPE, CEBPG, CEBPZ, CEBPZOS, CECR2, CEL, CELF1,
CELF2, CELF3, CELF4, CELF5, CELP, CELSR1, CELSR2, CELSR3, CEMIP, CEMIP2, CEND1, CENPB, CENPBD1P, CENPC, CENPE, CENPF, CENPH, CENPK, CENPL, CENPM, CENPN, CENPO, CENPP, CENPQ, CENPS,
CENPS-CORT, CENPT, CENPU, CENPV, CENPW, CEP104, CEP112, CEP120, CEP126, CEP128, CEP131, CEP135, CEP152, CEP162, CEP164, CEP170, CEP170B, CEP19, CEP192, CEP192P1, CEP20, CEP250, CEP290, CEP295NL, CEP41,
CEP44, CEP57, CEP57L1, CEP63, CEP68, CEP70, CEP72, CEP78, CEP83, CEP83-DT, CEP85, CEP85L, CEP89, CEP95, CEPT1, CERCAM, CERK, CERKL, CEROX1, CERS2, CERS4, CERS5, CERS6, CERT1, CES1,
CES2, CES3, CES5A, CETN3, CETN3-AS1, CFAP119, CFAP126, CFAP161, CFAP20, CFAP206, CFAP210, CFAP221, CFAP251, CFAP263, CFAP276, CFAP298, CFAP298-TCP10L, CFAP36, CFAP410, CFAP418, CFAP43, CFAP46, CFAP52, CFAP53, CFAP54,
CFAP57, CFAP61, CFAP65, CFAP65-AS1, CFAP68, CFAP69, CFAP70, CFAP73, CFAP74, CFAP77, CFAP92, CFAP96, CFAP97, CFAP99, CFB, CFD, CFDP1, CFL1, CFL1P1, CFL2, CFLAR, CGB1, CGB2, CGB7, CGGBP1,
CGNL1, CGRRF1, CH25H, CHAC1, CHADL, CHAF1B, CHCHD1, CHCHD10, CHCHD2, CHCHD2P1, CHCHD3, CHCHD4, CHCHD5, CHCHD6, CHCHD7, CHCT1, CHD1, CHD1L, CHD2, CHD3, CHD4, CHD5, CHD6, CHD7, CHD8,
CHD9, CHD9NB, CHDH, CHEK1, CHEK2, CHEK2P2, CHERP, CHFR, CHGB, CHI3L2, CHIC2, CHID1, CHILL1, CHIT1, CHKA, CHKB-DT, CHL1, CHLSN, CHML, CHMP1A, CHMP1B, CHMP2A, CHMP2B, CHMP3, CHMP4A,
CHMP4C, CHMP5, CHMP6, CHMP7, CHN2, CHODL, CHORDC1, CHP1, CHPF, CHPT1, CHRD, CHRDL2, CHRM1-AS1, CHRM3, CHRNA2, CHRNA3, CHRNA4, CHRNA5, CHRNB1, CHROMR, CHST10, CHST11, CHST12, CHST13, CHST14,
CHST15, CHST3, CHST8, CHSY1, CHTF18, CHTF8, CHTOP, CHUK, CHURC1, CHURC1-FNTB, CIAO2A, CIAO2B, CIAO3, CIART, CIB2, CIC, CIDEA, CIDEB, CIDECP1, CIITA, CILK1, CILP, CIMAP1B, CIMIP2B, CIMIP2C,
CIMIP5, CIMIP6, CINP, CIPC, CIRBP, CIRBP-AS1, CIRSR, CISD1, CISD2, CISD3, CISH, CISTR, CIT, CITED1, CITED2, CITED4, CIZ1, CKAP2, CKAP2-DT, CKAP2L, CKAP4, CKAP5, CKB, CKLF, CKLF-CMTM1,
CKM, CKMT2, CKMT2-AS1, CKS1B, CKS2, CLASP1, CLASP2, CLASRP, CLBA1, CLCC1, CLCF1, CLCN2, CLCN3, CLCN4, CLCN6, CLCN7, CLDN11, CLDN12, CLDN14-AS1, CLDN15, CLDN16, CLDN23, CLDN6, CLDND1, CLDND2,
CLEC16A, CLEC1A, CLEC2D, CLHC1, CLIC1, CLIC3, CLIC4, CLINT1, CLIP1, CLIP2, CLIP3, CLK1, CLK2, CLK3, CLK4, CLMN, CLN3, CLN5, CLN6, CLN8, CLN8-AS1, CLNS1A, CLOCK, CLP1, CLPB,
CLPP, CLPTM1, CLPTM1L, CLPX, CLSPN, CLSTN1, CLSTN3, CLTA, CLTB, CLTC, CLTCL1, CLU, CLUH, CLUHP3, CLUL1, CLYBL, CMAS, CMBL, CMC1, CMC2, CMIP, CMPK1, CMTM1, CMTM3, CMTM4,
CMTM6, CMTM8, CMTR1, CMTR2, CNBD2, CNBP, CNDP2, CNEP1R1, CNGA4, CNIH2, CNIH4, CNKSR1, CNKSR3, CNN2, CNN3, CNNM3, CNNM4, CNOT1, CNOT10, CNOT12, CNOT2, CNOT3, CNOT4, CNOT6, CNOT6L,
CNOT7, CNOT8, CNOT9, CNP, CNPPD1, CNPY1, CNPY2, CNPY4, CNR1, CNRIP1, CNST, CNTD1, CNTN2, CNTN4, CNTN5, CNTNAP1, CNTNAP2, CNTNAP5, CNTNAP5-DT, CNTRL, CNTROB, COA1, COA3, COA4, COA5,
COA6, COA6-AS1, COA7, COA8, COASY, COBL, COBLL1, COG1, COG2, COG3, COG4, COG5, COG7, COG8, COIL, COL16A1, COL18A1, COL1A1, COL21A1, COL26A1, COL27A1, COL4A2, COL6A2, COL6A3, COL6A4P1,
COL7A1, COL8A2, COL9A2, COLCA1, COLEC11, COLGALT1, COMMD1, COMMD10, COMMD2, COMMD3, COMMD3-BMI1, COMMD5, COMMD6, COMMD7, COMMD9, COMP, COMT, COMTD1, COP1, COPA, COPB1, COPB2, COPB2-DT, COPE, COPG1,
COPG2, COPRS, COPS2, COPS3, COPS4, COPS5, COPS6, COPS7A, COPS7B, COPS8, COPS8-DT, COPZ1, COPZ2, COQ10A, COQ10B, COQ3, COQ4, COQ5, COQ6, COQ7, COQ7-DT, COQ8A, COQ8B, CORIN, CORO1A,
CORO1B, CORO1C, CORO2A, CORO6, CORO7, CORO7-PAM16, COSMOC, COTL1, COX10, COX10-DT, COX11, COX14, COX15, COX16, COX17, COX18, COX19, COX20, COX4I1, COX5A, COX5B, COX6A1, COX6B1, COX6B2, COX6C,
COX7A2, COX7A2L, COX7C, COX8A, COXFA4L2, COXFA4L3, CPA1, CPAMD8, CPAP, CPB2-AS1, CPEB3, CPEB4, CPED1, CPLANE2, CPLX2, CPN1, CPN2, CPNE1, CPNE2, CPNE5, CPNE7, CPNE8, CPOX, CPPED1, CPQ,
CPS1, CPSF1, CPSF2, CPSF3, CPSF4, CPSF4L, CPSF6, CPSF7, CPT1A, CPT1B, CPT1C, CPT2, CPVL, CR1L, CR2, CR392039.4, CR559946.1, CRABP2, CRACD, CRACR2B, CRADD, CRAMP1, CRAT, CRBN, CREB3,
CREB3L1, CREB3L2, CREB3L3, CREB3L4, CREBBP, CREBL2, CREBRF, CREBZF, CREG1, CRELD1, CRELD2, CREM, CRHR1, CRHR2, CRIM1, CRIM1-DT, CRIP1, CRIP2, CRIP3, CRIPT, CRISPLD2, CRK, CRKL, CRLF1, CRLF3,
CRLS1, CRNKL1, CROCC2, CROCCP2, CROCCP3, CROT, CRPPA, CRPPA-AS1, CRTAP, CRTC1, CRTC2, CRTC3, CRTC3-AS1, CRY1, CRY2, CRYBA2, CRYBB1, CRYBB2P1, CRYBG1, CRYBG2, CRYBG3, CRYL1, CRYM, CRYZ, CRYZL1,
CRYZL2P, CRYZL2P-SEC16B, CS, CSAD, CSDE1, CSE1L, CSE1L-DT, CSF1, CSF3R, CSGALNACT1, CSGALNACT2, CSHL1, CSK, CSKMT, CSMD1, CSNK1A1, CSNK1D, CSNK1E, CSNK1G1, CSNK1G2, CSNK1G3, CSNK2A1, CSNK2A2, CSNK2B, CSPG4,
CSPP1, CSRNP1, CSRNP2, CSRP1, CSRP1-AS1, CST3, CST9, CSTB, CSTF1, CSTF2T, CSTF3, CSTF3-DT, CSTPP1, CT66, CT75, CTAGE13P, CTB-30L5.1, CTBP1, CTBP1-DT, CTBS, CTCF, CTCFL, CTDNEP1, CTDP1, CTDP1-DT,
CTDSP1, CTDSP2, CTDSPL, CTDSPL2, CTF1, CTH, CTHRC1, CTIF, CTNNA1, CTNNA1-AS1, CTNNA2, CTNNAL1, CTNNB1, CTNNBIP1, CTNNBL1, CTNND1, CTNND2, CTNS, CTPS1, CTPS2, CTR9, CTRB1, CTRL, CTSA, CTSB,
CTSC, CTSD, CTSF, CTSH, CTSL, CTSV, CTSZ, CTTN, CTTNBP2, CTTNBP2NL, CTU1, CTU2, CTXN1, CU104787.1, CUEDC1, CUEDC2, CUL1, CUL2, CUL3, CUL4A, CUL4B, CUL5, CUL7, CUL9, CUTA,
CUTALP, CUTC, CUX1, CWC15, CWC22, CWC25, CWC27, CWF19L1, CWF19L2, CXADR, CXCL12, CXCL16, CXCL2, CXCL3, CXCR4, CXorf38, CXorf58, CXXC1, CXXC4-AS1, CXXC5, CYB561, CYB561A3, CYB561D1, CYB561D2, CYB5A,
CYB5B, CYB5D1, CYB5D2, CYB5R1, CYB5R3, CYB5R4, CYB5R5, CYBA, CYBRD1, CYC1, CYCS, CYFIP1, CYFIP2, CYGB, CYKILR, CYLD, CYP1B1, CYP1B1-AS1, CYP20A1, CYP24A1, CYP26A1, CYP26B1, CYP27A1, CYP27B1, CYP27C1,
CYP2B6, CYP2D6, CYP2E1, CYP2J2, CYP2R1, CYP2U1, CYP2W1, CYP39A1, CYP3A5, CYP46A1, CYP4F11, CYP4F12, CYP4F2, CYP4F3, CYP4F36P, CYP4F8, CYP51A1, CYP51A1-AS1, CYP8B1, CYREN, CYRIB, CYSRT1, CYSTM1, CYTH1, CYTH2,
CYTH3, CYTH4, CZIB, CZIB-DT, D2HGDH, DAAM1, DAAM2, DAB1, DAB2, DAB2IP, DACT1, DACT3, DACT3-AS1, DAD1, DAGLB, DALRD3, DANCR, DAO, DAP, DAP-DT, DAP3, DAPK1, DAPK3, DARS1, DARS1-AS1,
DARS2, DAXX, DAZAP1, DAZAP2, DBIL5P, DBN1, DBNDD1, DBNDD2, DBNL, DBP, DBR1, DBT, DCAF1, DCAF10, DCAF11, DCAF12, DCAF13, DCAF16, DCAF17, DCAF4, DCAF5, DCAF6, DCAF7, DCAF8, DCAKD,
DCBLD2, DCDC1, DCDC2, DCHS2, DCK, DCLRE1A, DCLRE1B, DCLRE1C, DCP1A, DCP1B, DCP2, DCPH1, DCPS, DCTD, DCTN1, DCTN2, DCTN3, DCTN4, DCTN5, DCTN6, DCTN6-DT, DCTPP1, DCUN1D1, DCUN1D3, DCUN1D4,
DCUN1D5, DCXR, DDA1, DDAH1, DDAH2, DDB1, DDB2, DDC, DDHD1, DDHD1-DT, DDI2, DDIAS, DDIT3, DDIT4, DDIT4-AS1, DDN, DDOST, DDR1, DDRGK1, DDX1, DDX10, DDX11, DDX11-AS1, DDX11L10, DDX11L2,
DDX11L5, DDX17, DDX18, DDX19A, DDX19A-DT, DDX19B, DDX20, DDX21, DDX23, DDX24, DDX25, DDX27, DDX31, DDX39A, DDX39B, DDX39B-AS1, DDX3X, DDX41, DDX42, DDX46, DDX47, DDX49, DDX5, DDX50, DDX51,
DDX52, DDX54, DDX55, DDX56, DDX59, DDX59-AS1, DDX6, DDX60L, DEAF1, DECR1, DECR2, DEDD, DEDD2, DEF6, DEF8, DEFB124, DEGS1, DEK, DELE1, DEMA1, DENND10, DENND11, DENND1A, DENND1B, DENND2A,
DENND2B, DENND2C, DENND2D, DENND3, DENND3-AS1, DENND4A, DENND4B, DENND4C, DENND5A, DENND6A, DENND6A-DT, DENR, DEPDC1, DEPDC1B, DEPDC4, DEPDC5, DEPDC7, DEPP1, DERL1, DERL2, DERL3, DESI1, DESI2, DET1, DEXI,
DFFA, DFFB, DGAT1, DGAT2, DGAT2-DT, DGAT2L7P, DGCR2, DGCR6L, DGCR8, DGKA, DGKD, DGKE, DGKG, DGKI, DGKZ, DGLUCY, DGUOK, DGUOK-AS1, DHCR24, DHCR7, DHCR7-DT, DHDDS, DHDH, DHFR, DHFR2,
DHODH, DHPS, DHRS1, DHRS12, DHRS13, DHRS2, DHRS3, DHRS4-AS1, DHRS4L2, DHRS7, DHRS9, DHTKD1, DHX15, DHX16, DHX29, DHX30, DHX32, DHX33, DHX34, DHX35, DHX36, DHX37, DHX38, DHX40, DHX57,
DHX58, DHX8, DHX9, DIABLO, DIAPH1, DIAPH3, DICER1, DICER1-AS1, DIDO1, DIMT1, DIO1, DIO3, DIO3OS, DIP2A, DIP2B, DIP2C, DIPK1A, DIPK1B, DIPK2A, DIRAS1, DIRC3, DIS3L, DIS3L-AS1, DIS3L2, DISP2,
DISP3, DIXDC1, DKC1, DKFZP434A062, DKK1, DKK3, DKKL1, DLAT, DLC1, DLD, DLEU2, DLG1, DLG2, DLG3, DLG4, DLGAP1, DLGAP1-AS6, DLGAP3, DLGAP4, DLGAP4-AS1, DLK1, DLK2, DLL3, DLL4, DLX1,
DLX2, DLX2-DT, DLX3, DLX4, DLX6, DMAC2, DMAC2L, DMAP1, DMC1, DMD, DMGDH, DMKN, DMPK, DMRT2, DMRTC2, DMTF1, DMTF1-AS1, DMTN, DMWD, DMXL1, DMXL2, DNAAF1, DNAAF10, DNAAF11, DNAAF19,
DNAAF3, DNAAF4, DNAAF4-CCPG1, DNAAF5, DNAAF6, DNAAF8, DNAAF9, DNAH10, DNAH14, DNAH17, DNAH2, DNAH6, DNAH7, DNAH8, DNAH9, DNAI1, DNAI2, DNAI4, DNAI7, DNAJA1, DNAJA2, DNAJA2-DT, DNAJA3, DNAJB1, DNAJB11,
DNAJB12, DNAJB13, DNAJB14, DNAJB2, DNAJB3, DNAJB4, DNAJB5, DNAJB6, DNAJB9, DNAJC1, DNAJC10, DNAJC11, DNAJC13, DNAJC14, DNAJC16, DNAJC18, DNAJC19, DNAJC2, DNAJC21, DNAJC24, DNAJC25, DNAJC25-GNG10, DNAJC27, DNAJC27-AS1, DNAJC28,
DNAJC3, DNAJC3-DT, DNAJC30, DNAJC4, DNAJC5, DNAJC6, DNAJC7, DNAJC8, DNAJC9-AS1, DNAL1, DNALI1, DNASE1, DNASE1L2, DNASE2, DND1, DNER, DNHD1, DNLZ, DNM1, DNM1L, DNM2, DNMBP, DNMT1, DNMT3A, DNMT3B,
DNPEP, DNPEP-AS1, DNPH1, DNTTIP1, DNTTIP2, DOC2A, DOC2B, DOCK1, DOCK4, DOCK5, DOCK6, DOCK7, DOCK7-DT, DOCK8, DOHH, DOK1, DOK3, DOK4, DOK5, DOLK, DOLPP1, DONSON, DOP1A, DOP1B, DOT1L,
DPAGT1, DPCD, DPF1, DPF2, DPF3, DPH1, DPH2, DPH3, DPH5, DPH5-DT, DPH6, DPH6-DT, DPH7, DPM1, DPM2, DPM3, DPP10, DPP10-AS1, DPP3, DPP4, DPP8, DPP9, DPP9-AS1, DPPA4, DPY19L1,
DPY19L2P3, DPY19L3, DPY19L3-DT, DPY19L4, DPY30, DPYD, DPYSL2, DPYSL3, DPYSL5, DR1, DRAM1, DRAM2, DRAP1, DRC10, DRC12, DRC2, DRC3, DRC4, DRC5, DRC7, DRC8, DRC9, DRD2, DRD4, DRG1,
DRG2, DROSHA, DSC2, DSCAML1, DSCC1, DSCR4, DSCR8, DSE, DSEL-AS1, DSG2, DSN1, DSP, DSP-AS1, DST, DSTN, DSTNP2, DSTYK, DTD1, DTL, DTNA, DTNB, DTWD1, DTWD2, DTX3, DTX3L,
DTX4, DTYMK, DUS1L, DUS2, DUS3L, DUS4L, DUSP1, DUSP10, DUSP11, DUSP12, DUSP13B, DUSP14, DUSP15, DUSP16, DUSP19, DUSP23, DUSP28, DUSP3, DUSP4, DUSP6, DUSP8, DUSP9, DUT, DUT-AS1, DUX4L16,
DUX4L17, DUX4L18, DVL2, DVL3, DXO, DYNC1H1, DYNC1I1, DYNC1I2, DYNC1LI1, DYNC1LI2, DYNC1LI2-DT, DYNC2H1, DYNC2I1, DYNC2I2, DYNC2LI1, DYNLL1, DYNLRB1, DYNLRB2, DYNLT1, DYNLT2, DYNLT4, DYRK1A, DYRK1B, DYRK2, DYRK3,
DYRK4, DYSF, DZANK1, DZIP1, E2F2, E2F3, E2F4, E2F5, E2F6, E2F7, E2F8, E4F1, EAF1, EAF2, EAPP, EARS2, EBAG9, EBF1, EBF3, EBF4, EBI3, EBLN3P, EBNA1BP2, EBP, EBPL,
ECD, ECE1, ECE2, ECH1, ECHDC1, ECHDC2, ECI1, ECI1-AS1, ECI2, ECI2-DT, ECM2, ECPAS, ECSIT, ECT2, EDA, EDC3, EDC4, EDEM1, EDEM3, EDF1, EDN1, EDRF1, EDRF1-DT, EEA1, EED,
EEF1A1, EEF1A1P22, EEF1A1P23, EEF1A2, EEF1AKMT1, EEF1AKMT2, EEF1AKMT3, EEF1B2, EEF1D, EEF1E1, EEF1G, EEF2, EEF2K, EEF2KMT, EEFSEC, EEIG1, EEIG2, EEPD1, EFCAB10, EFCAB12, EFCAB13, EFCAB14, EFCAB14-AS1, EFCAB7, EFEMP2,
EFHB, EFHC1, EFHD1, EFNA1, EFNA3, EFNA4, EFNA4-EFNA3, EFNA5, EFNB1, EFR3B, EFS, EFTUD2, EGFL7, EGFL8, EGFR, EGLN1, EGLN2, EGLN3, EGOT, EGR3, EGR4, EHBP1, EHBP1-AS1, EHBP1L1, EHD1,
EHD2, EHD4, EHHADH, EHMT1, EHMT2, EI24, EIF1, EIF1AD, EIF1AX, EIF1B, EIF2A, EIF2AK1, EIF2AK2, EIF2AK3, EIF2AK3-DT, EIF2AK4, EIF2B1, EIF2B2, EIF2B3, EIF2B4, EIF2B5, EIF2D, EIF2S1, EIF2S2, EIF2S3,
EIF3A, EIF3B, EIF3D, EIF3F, EIF3G, EIF3H, EIF3I, EIF3J, EIF3J-DT, EIF3K, EIF3L, EIF3M, EIF4A1, EIF4A2, EIF4A3, EIF4E, EIF4E1B, EIF4E2, EIF4E3, EIF4EBP2, EIF4EBP3, EIF4ENIF1, EIF4G1, EIF4G2, EIF4G3,
EIF4H, EIF5, EIF5A2, EIF5B, EIF6, EIPR1, ELAC2, ELANE, ELAPOR1, ELAPOR2, ELAVL1, ELAVL3, ELAVL4, ELAVL4-AS1, ELF1, ELF2, ELF3, ELK1, ELK3, ELK4, ELL, ELL2, ELL3, ELMO1, ELMO2,
ELMO3, ELMOD1, ELMOD2, ELMOD3, ELN, ELN-AS1, ELOA, ELOA-AS1, ELOA2, ELOB, ELOC, ELOF1, ELOVL1, ELOVL2, ELOVL2-AS1, ELOVL3, ELOVL5, ELOVL6, ELOVL7, ELP1, ELP2, ELP3, ELP4, ELP5, ELP6,
EMBP1, EMC1, EMC1-AS1, EMC2, EMC3, EMC4, EMC7, EMC8, EMC9, EMD, EME1, EME2, EMG1, EMG1-1, EMID1, EMILIN3, EML1, EML2, EML2-AS1, EML3, EML4, EML6, EMP2, EMP3, EMSY,
EMSY-DT, EMX1, ENAH, ENC1, ENDOD1, ENDOG, ENDOV, ENGASE, ENHO, ENKD1, ENKUR, ENO1, ENO1-AS1, ENO2, ENO3, ENO4, ENOPH1, ENOSF1, ENOX1, ENOX2, ENPP1, ENPP3, ENPP7, ENSA, ENSG00000004866,
ENSG00000064489, ENSG00000100101, ENSG00000105694, ENSG00000105793, ENSG00000105889, ENSG00000111671, ENSG00000111780, ENSG00000111850, ENSG00000115239, ENSG00000116957, ENSG00000119812, ENSG00000120341, ENSG00000120709, ENSG00000124224, ENSG00000124593, ENSG00000125514, ENSG00000130703, ENSG00000133961, ENSG00000139323, ENSG00000140650, ENSG00000141858, ENSG00000141979, ENSG00000142539, ENSG00000144455, ENSG00000144785,
ENSG00000145075, ENSG00000145979, ENSG00000148362, ENSG00000149557, ENSG00000151067, ENSG00000151327, ENSG00000151611, ENSG00000152926, ENSG00000154874, ENSG00000156273, ENSG00000158169, ENSG00000158747, ENSG00000159216, ENSG00000159239, ENSG00000163156, ENSG00000163602, ENSG00000164053, ENSG00000164393, ENSG00000164616, ENSG00000165121, ENSG00000166272, ENSG00000166848, ENSG00000167774, ENSG00000167807, ENSG00000168852,
ENSG00000169084, ENSG00000169093, ENSG00000170919, ENSG00000171570, ENSG00000171714, ENSG00000173366, ENSG00000174840, ENSG00000175170, ENSG00000176124, ENSG00000176222, ENSG00000176912, ENSG00000176933, ENSG00000177173, ENSG00000177337, ENSG00000177418, ENSG00000177738, ENSG00000177822, ENSG00000178636, ENSG00000178882, ENSG00000180015, ENSG00000180071, ENSG00000180385, ENSG00000181135, ENSG00000181222, ENSG00000181741,
ENSG00000182621, ENSG00000182912, ENSG00000183308, ENSG00000184220, ENSG00000184414, ENSG00000185168, ENSG00000185960, ENSG00000186184, ENSG00000186301, ENSG00000186448, ENSG00000186854, ENSG00000187172, ENSG00000187536, ENSG00000188002, ENSG00000188086, ENSG00000188223, ENSG00000188280, ENSG00000196096, ENSG00000196295, ENSG00000196605, ENSG00000196741, ENSG00000196826, ENSG00000196951, ENSG00000197182, ENSG00000197536,
ENSG00000197912, ENSG00000197943, ENSG00000198211, ENSG00000198788, ENSG00000198948, ENSG00000200084, ENSG00000200708, ENSG00000202360, ENSG00000203321, ENSG00000203441, ENSG00000203546, ENSG00000203709, ENSG00000203761, ENSG00000203804, ENSG00000204055, ENSG00000204060, ENSG00000204188, ENSG00000204709, ENSG00000204860, ENSG00000205361, ENSG00000205414, ENSG00000205464, ENSG00000205488, ENSG00000205534, ENSG00000205622,
ENSG00000205716, ENSG00000206120, ENSG00000206145, ENSG00000206549, ENSG00000206828, ENSG00000211673, ENSG00000211678, ENSG00000212127, ENSG00000212978, ENSG00000213150, ENSG00000213160, ENSG00000213228, ENSG00000213237, ENSG00000213355, ENSG00000213673, ENSG00000213690, ENSG00000213724, ENSG00000213888, ENSG00000213904, ENSG00000213946, ENSG00000214041, ENSG00000214189, ENSG00000214265, ENSG00000214330, ENSG00000214347,
ENSG00000214369, ENSG00000214433, ENSG00000214439, ENSG00000214559, ENSG00000214646, ENSG00000214796, ENSG00000214886, ENSG00000214999, ENSG00000215023, ENSG00000215067, ENSG00000215146, ENSG00000215154, ENSG00000215177, ENSG00000215237, ENSG00000215380, ENSG00000215447, ENSG00000215464, ENSG00000215790, ENSG00000215838, ENSG00000215878, ENSG00000216307, ENSG00000216775, ENSG00000217372, ENSG00000217643, ENSG00000217801,
ENSG00000217825, ENSG00000217862, ENSG00000218018, ENSG00000218363, ENSG00000218676, ENSG00000219159, ENSG00000220267, ENSG00000220347, ENSG00000220412, ENSG00000220734, ENSG00000220804, ENSG00000221990, ENSG00000223349, ENSG00000223398, ENSG00000223458, ENSG00000223473, ENSG00000223478, ENSG00000223508, ENSG00000223519, ENSG00000223546, ENSG00000223635, ENSG00000223653, ENSG00000223679, ENSG00000223734, ENSG00000223745,
ENSG00000223768, ENSG00000223791, ENSG00000223797, ENSG00000223799, ENSG00000223813, ENSG00000223935, ENSG00000224032, ENSG00000224043, ENSG00000224063, ENSG00000224086, ENSG00000224093, ENSG00000224157, ENSG00000224277, ENSG00000224318, ENSG00000224321, ENSG00000224358, ENSG00000224441, ENSG00000224448, ENSG00000224465, ENSG00000224467, ENSG00000224476, ENSG00000224497, ENSG00000224505, ENSG00000224579, ENSG00000224614,
ENSG00000224616, ENSG00000224629, ENSG00000224647, ENSG00000224700, ENSG00000224786, ENSG00000224807, ENSG00000224834, ENSG00000224897, ENSG00000224988, ENSG00000225046, ENSG00000225138, ENSG00000225173, ENSG00000225264, ENSG00000225392, ENSG00000225398, ENSG00000225401, ENSG00000225442, ENSG00000225446, ENSG00000225506, ENSG00000225511, ENSG00000225521, ENSG00000225672, ENSG00000225675, ENSG00000225727, ENSG00000225741,
ENSG00000225774, ENSG00000225806, ENSG00000225813, ENSG00000225850, ENSG00000225880, ENSG00000225914, ENSG00000225938, ENSG00000225969, ENSG00000225971, ENSG00000225975, ENSG00000225978, ENSG00000225979, ENSG00000226074, ENSG00000226200, ENSG00000226211, ENSG00000226212, ENSG00000226239, ENSG00000226314, ENSG00000226355, ENSG00000226419, ENSG00000226435, ENSG00000226445, ENSG00000226465, ENSG00000226510, ENSG00000226553,
ENSG00000226595, ENSG00000226767, ENSG00000226803, ENSG00000226819, ENSG00000226853, ENSG00000226856, ENSG00000226864, ENSG00000226886, ENSG00000226912, ENSG00000226944, ENSG00000226945, ENSG00000226954, ENSG00000226987, ENSG00000227036, ENSG00000227038, ENSG00000227072, ENSG00000227080, ENSG00000227110, ENSG00000227195, ENSG00000227243, ENSG00000227370, ENSG00000227438, ENSG00000227492, ENSG00000227495, ENSG00000227540,
ENSG00000227543, ENSG00000227589, ENSG00000227671, ENSG00000227702, ENSG00000227722, ENSG00000227775, ENSG00000227790, ENSG00000227803, ENSG00000227946, ENSG00000227953, ENSG00000228015, ENSG00000228175, ENSG00000228265, ENSG00000228274, ENSG00000228283, ENSG00000228288, ENSG00000228293, ENSG00000228322, ENSG00000228323, ENSG00000228327, ENSG00000228348, ENSG00000228350, ENSG00000228393, ENSG00000228404, ENSG00000228432,
ENSG00000228616, ENSG00000228624, ENSG00000228709, ENSG00000228782, ENSG00000228791, ENSG00000228801, ENSG00000228816, ENSG00000228823, ENSG00000228839, ENSG00000228903, ENSG00000228917, ENSG00000229107, ENSG00000229266, ENSG00000229291, ENSG00000229334, ENSG00000229360, ENSG00000229365, ENSG00000229407, ENSG00000229421, ENSG00000229498, ENSG00000229539, ENSG00000229582, ENSG00000229666, ENSG00000229672, ENSG00000229715,
ENSG00000229754, ENSG00000229766, ENSG00000229862, ENSG00000229931, ENSG00000229947, ENSG00000230021, ENSG00000230084, ENSG00000230104, ENSG00000230121, ENSG00000230124, ENSG00000230154, ENSG00000230157, ENSG00000230185, ENSG00000230201, ENSG00000230328, ENSG00000230337, ENSG00000230400, ENSG00000230427, ENSG00000230500, ENSG00000230530, ENSG00000230555, ENSG00000230641, ENSG00000230647, ENSG00000230695, ENSG00000230769,
ENSG00000230832, ENSG00000230910, ENSG00000230918, ENSG00000230955, ENSG00000231031, ENSG00000231154, ENSG00000231188, ENSG00000231207, ENSG00000231294, ENSG00000231304, ENSG00000231392, ENSG00000231441, ENSG00000231467, ENSG00000231471, ENSG00000231566, ENSG00000231655, ENSG00000231703, ENSG00000231711, ENSG00000231770, ENSG00000231793, ENSG00000231802, ENSG00000231840, ENSG00000231856, ENSG00000231878, ENSG00000231881,
ENSG00000231909, ENSG00000231920, ENSG00000231978, ENSG00000231991, ENSG00000232022, ENSG00000232065, ENSG00000232098, ENSG00000232104, ENSG00000232121, ENSG00000232202, ENSG00000232220, ENSG00000232298, ENSG00000232369, ENSG00000232412, ENSG00000232480, ENSG00000232504, ENSG00000232508, ENSG00000232756, ENSG00000232874, ENSG00000232912, ENSG00000232947, ENSG00000233008, ENSG00000233058, ENSG00000233098, ENSG00000233155,
ENSG00000233203, ENSG00000233225, ENSG00000233246, ENSG00000233268, ENSG00000233347, ENSG00000233352, ENSG00000233396, ENSG00000233483, ENSG00000233509, ENSG00000233514, ENSG00000233639, ENSG00000233656, ENSG00000233672, ENSG00000233720, ENSG00000233723, ENSG00000233797, ENSG00000233806, ENSG00000233825, ENSG00000233836, ENSG00000233918, ENSG00000233937, ENSG00000233975, ENSG00000234142, ENSG00000234168, ENSG00000234233,
ENSG00000234350, ENSG00000234494, ENSG00000234509, ENSG00000234515, ENSG00000234535, ENSG00000234569, ENSG00000234571, ENSG00000234595, ENSG00000234629, ENSG00000234636, ENSG00000234647, ENSG00000234663, ENSG00000234678, ENSG00000234688, ENSG00000234690, ENSG00000234816, ENSG00000234863, ENSG00000235021, ENSG00000235035, ENSG00000235042, ENSG00000235151, ENSG00000235189, ENSG00000235214, ENSG00000235237, ENSG00000235280,
ENSG00000235298, ENSG00000235351, ENSG00000235354, ENSG00000235371, ENSG00000235415, ENSG00000235663, ENSG00000235790, ENSG00000235924, ENSG00000235945, ENSG00000236008, ENSG00000236017, ENSG00000236021, ENSG00000236153, ENSG00000236200, ENSG00000236208, ENSG00000236269, ENSG00000236352, ENSG00000236514, ENSG00000236519, ENSG00000236527, ENSG00000236533, ENSG00000236540, ENSG00000236555, ENSG00000236617, ENSG00000236643,
ENSG00000236677, ENSG00000236816, ENSG00000236894, ENSG00000237021, ENSG00000237054, ENSG00000237126, ENSG00000237193, ENSG00000237249, ENSG00000237265, ENSG00000237276, ENSG00000237298, ENSG00000237347, ENSG00000237419, ENSG00000237453, ENSG00000237499, ENSG00000237555, ENSG00000237601, ENSG00000237643, ENSG00000237716, ENSG00000237753, ENSG00000237786, ENSG00000237854, ENSG00000237863, ENSG00000237947, ENSG00000237980,
ENSG00000238018, ENSG00000238045, ENSG00000238058, ENSG00000238123, ENSG00000238132, ENSG00000238150, ENSG00000238166, ENSG00000238168, ENSG00000238221, ENSG00000238279, ENSG00000238287, ENSG00000239523, ENSG00000239539, ENSG00000239569, ENSG00000239607, ENSG00000239899, ENSG00000239911, ENSG00000239944, ENSG00000239969, ENSG00000239985, ENSG00000240006, ENSG00000240050, ENSG00000240063, ENSG00000240429, ENSG00000240790,
ENSG00000241146, ENSG00000241673, ENSG00000242073, ENSG00000242162, ENSG00000242242, ENSG00000242307, ENSG00000242337, ENSG00000242507, ENSG00000242675, ENSG00000242686, ENSG00000242797, ENSG00000243024, ENSG00000243193, ENSG00000243491, ENSG00000244036, ENSG00000244062, ENSG00000244086, ENSG00000244265, ENSG00000244479, ENSG00000244490, ENSG00000244573, ENSG00000244619, ENSG00000244627, ENSG00000244668, ENSG00000244717,
ENSG00000244879, ENSG00000245059, ENSG00000245112, ENSG00000245281, ENSG00000245322, ENSG00000245526, ENSG00000245552, ENSG00000245694, ENSG00000245750, ENSG00000245768, ENSG00000245904, ENSG00000245910, ENSG00000245958, ENSG00000246203, ENSG00000246250, ENSG00000246323, ENSG00000246334, ENSG00000246560, ENSG00000246851, ENSG00000246877, ENSG00000246889, ENSG00000246982, ENSG00000247199, ENSG00000247324, ENSG00000247381,
ENSG00000247699, ENSG00000247735, ENSG00000248092, ENSG00000248101, ENSG00000248121, ENSG00000248235, ENSG00000248275, ENSG00000248278, ENSG00000248503, ENSG00000248587, ENSG00000248626, ENSG00000248668, ENSG00000248717, ENSG00000248725, ENSG00000248727, ENSG00000248861, ENSG00000248884, ENSG00000248925, ENSG00000248993, ENSG00000249085, ENSG00000249098, ENSG00000249141, ENSG00000249209, ENSG00000249216, ENSG00000249240,
ENSG00000249249, ENSG00000249345, ENSG00000249406, ENSG00000249421, ENSG00000249494, ENSG00000249514, ENSG00000249540, ENSG00000249572, ENSG00000249650, ENSG00000249673, ENSG00000249679, ENSG00000249738, ENSG00000249740, ENSG00000249773, ENSG00000249819, ENSG00000249846, ENSG00000249898, ENSG00000249996, ENSG00000250061, ENSG00000250114, ENSG00000250115, ENSG00000250159, ENSG00000250222, ENSG00000250264, ENSG00000250299,
ENSG00000250309, ENSG00000250508, ENSG00000250519, ENSG00000250600, ENSG00000250634, ENSG00000250644, ENSG00000250666, ENSG00000250762, ENSG00000250770, ENSG00000250771, ENSG00000250900, ENSG00000250938, ENSG00000251015, ENSG00000251118, ENSG00000251131, ENSG00000251151, ENSG00000251161, ENSG00000251209, ENSG00000251279, ENSG00000251298, ENSG00000251396, ENSG00000251445, ENSG00000251450, ENSG00000251467, ENSG00000251508,
ENSG00000251569, ENSG00000251583, ENSG00000251604, ENSG00000251680, ENSG00000252139, ENSG00000252200, ENSG00000252211, ENSG00000253111, ENSG00000253120, ENSG00000253133, ENSG00000253234, ENSG00000253258, ENSG00000253320, ENSG00000253329, ENSG00000253379, ENSG00000253394, ENSG00000253445, ENSG00000253477, ENSG00000253480, ENSG00000253549, ENSG00000253552, ENSG00000253582, ENSG00000253603, ENSG00000253633, ENSG00000253669
